# Trp63

Organism: Mus musculus
Source: miEAA, miRTarBase mature

microRNAs (7):
mmu-miR-1191a, mmu-miR-1948-3p, mmu-miR-203-3p, mmu-miR-20a-5p, mmu-miR-3061-3p, mmu-miR-694, mmu-miR-92a-3p
